Organism: Homo sapiens
Source: GTRD 20.06 (part 2 of 8)
Method: at least one ChIP-seq meta-cluster of the factor in the promoter, -1000 to +100 bp from the transcription start site

Bound genes, continued:
POLR3H, CERKL, AL590787.1, DEK, PKP3, FAM110B, TGDS, RASAL2, AL358781.1, PHF11, THOP1, ATF3, BLMH, ENSG00000270839, PTPRH, SNORA44, ENSG00000280152, AKR1B10, DNAJB9, PPP2R2D, CLDN1, MIR325HG, NR2F1, UBR1, SLC3A2,
RAP1GAP2-AS1, AGBL5, SNPH, DAB2, PIN1, RAD52, TRIM16L, IL32, ENSG00000261268, NFATC2IP-AS1, CHCHD2, USP7, PDCD2L, SLC25A25, ZBTB33, BMS1P4, LOC124901355, CEP95, ENSG00000280132, MTCP1, MANSC1, PCIF1, MED27, RNU6-411P, TMEM14B,
DUSP16, TBC1D9B, H4C13, NUDT6, MAP3K14, AC004825.2, RETNLB, PIN1-DT, ENSG00000219273, DPPA5, AC009229.2, POLR3F, POU3F1, HAX1, COPS8-DT, ACSL6-AS1, KANSL1-AS1, MAP3K7, ORC4, AC008060.2, ENSG00000228839, ATP6V1C1, ENSG00000253320, ENSG00000267174, ENSG00000274605,
ENSG00000256825, DIAPH2, CCNF, CYTIP, SUPT3H, LOC101927839, GPATCH4, PPP6C, NPY6R, REG1A, MIR4453HG, PSMC6, RBM27-POU4F3, FAIM2, WDR76, NFYB, SPRED2, KLHL6-AS1, ERCC6L2-AS1, AC006238.1, GORASP2, LINC02609, RALGDS, AC090506.1, IGKV6D-41,
AC005342.1, ENSG00000224415, CYP4F26P, MRPL27, RPRD1B, LRRC24, MTMR7, AGFG1, BAZ1A, FAM86C2P, PMEPA1, LRP10, ENSG00000218586, ACP1, ARHGAP1, IGFBP2, ENSG00000177822, CCDC14, RGPD8, ZNF501, IGFL2, RNF220, ENSG00000256810, RTN1, P2RX5,
ZMYM4, AARSD1, TDG, CASC2, LINC00163, LMNA, ZNF25-DT, TLE1, KLLN, ENSG00000233846, SLC2A5, LINC01770, CNGB1, ATP2B4, SSX2IP, NOS3, GNG5, IAH1, TMED6, FNBP4, INAVA, PLOD1, UBR7, LRRC7, USP25,
EP400, DHCR7-DT, TMEM101, SNORA26, LINC00327, RFC2, KLHL17, CASK, MIR4726, GRK3-AS1, ENSG00000257643, ENTPD1-AS1, VIM, LOC100420569, PSMB1, ABCC11, AGR3, SPATC1, SPG11, ARHGAP24, FAM151B, SEC61A1, CARD10, PDK3, RBM15B,
PLA2R1, TWF2, UACA, CECR2, TXNDC5, TFDP2, PAQR9-AS1, ZBED3, USP22, DUS3L, ENSG00000237892, FASTK, CILP, MYO1B, ZBTB7A, MRPL11, SERPIND1, ENSG00000197912, SUSD4, CENPP, ANAPC7, CCT5, TMPOP2, ADGB, AL132642.1,
ALKBH1, USO1, PROKR1, AC067750.1, KBTBD7, HAVCR2, PPFIA3, NTMT1, ECHDC2, PPEF1, CDK18, PDHX, NKX6-1, PPRC1, RGS10, RNU6-1325P, MANEALP1, DCTN1, DNLZ, BMPR1A, C5orf47, KDM4D, KRABD4, DDX39B-AS1, CHMP7,
MIR4664, LINC01886, ENSG00000252850, ENSG00000246596, MESD, STAC, CSTF3, TM6SF2, AGO3, ENSG00000280734, TRAF2, CDKN1C, AC026787.1, ENSG00000283528, NBPF9, CALCA, GSK3B, ENSG00000237753, ACADS, DPEP2, TRAV10, DNAJC10, SNORA21, AC009065.7, ENSG00000228485,
ZNF185, ENSG00000273046, TSLIG3B, ZNF572, ENSG00000225969, AMBN, MT3, LINC02983, PMF1-BGLAP, AGO2, MRPL30, GTF2IRD1P1, ALDH1L1-AS2, GLT8D1, NUCLEOLIN, CCNB1, AC007570.1, PLD1, HDAC4, AC025773.1, LDLRAD3, CNOT11, PSMA3-AS1, TOMM70, FAM111A-DT,
IQCH-AS1, ZNF606, WDFY4, CUEDC1, ZNF337, DQX1, TRIM69, ENSG00000272139, ENSG00000280550, ARHGAP12, CYREN, KCTD21-AS1, NR1H2, MCRIP2, ARIH2OS, MAP4K2, SSBP3, MAN2A1, MST1, ATAD5, VWA1, GTF3C3, LINC02757, PPP6R2, CMTR2,
LIF-AS2, BBS12, STPG1, CTTNBP2NL, ENSG00000277583, AL355075.4, ENSG00000231909, ASTILCS, TEKTIP1, IER5, AGMAT, TMEM120B, SMOX, EMC10, LOC105371240, CSGALNACT2, PLOD2, DANCR, TMEM132B, TTK, TAP2, AZI2, FGFR4, BSN, RWDD3,
H2AC11, ENSG00000221891, ENSG00000237786, PIGG, NKG7, IDH3G, ABHD15, LOC124902280, ENSG00000223508, WAPL, ACVRL1, AC007493.2, BNC2, HCFC2, CLP1, ANKRD36BP2, CR2, EPHB3, ASH1L, NDUFS8, FHIP1A, YARS1, ZNF619, SELENOI, ZKSCAN2,
FAM184A, FBXO45, MTR, RNU6-993P, AC145124.1, MED10, LINC00624, MINK1, ENSG00000198211, EOLA2, ENSG00000263293, PGM5, ANXA2, FIBP, PICART1, ENSG00000225398, RNU2-17P, AMBP, LOC389602, IKBKG, YME1L1, ENSG00000251357, MPO, FBXO2, ENSG00000174680,
RAB39B, SLC6A8, RNF208, RPL35A, MOGS, ACOT9, EMC9, PAQR8, UEVLD, TRAK1, LL0XNC01-250H12.3, NIPA2, XIAP, CISD2, SUMO2, L3MBTL2, GPR161, NFATC4, ENSG00000250698, PLAC8, AP002433.1, ENSG00000273618, TRIM15, MAFK, BSN-DT,
RAB12, ELOC, ZMYM2, HTR4, NUDC, APLF, ABCC5-AS1, RPL7, EIF2B2, HAS2, ZNF441, CBX2, ITGB5, P4HA2, TCEAL8, APBB1, PRKCI, COMMD2, RIMS1, METTL3, HRK, CFTR, AC019294.3, PITPNB, ABL1,
SLC10A3, NIT2, RNU6-1034P, TBR1, RAMACL, ERF, MEIS1, TIFA, CPSF4L, COCH, RMP24, ENSG00000272523, AADAT, SEC24B-AS1, TOMM20L, CAPN14, FRMPD4, ALPL, ATP6V0E2, ENSG00000173867, SEPTIN12, MND1, DIMT1, PRND, ZKSCAN1,
PVR, LOC100420298, TBC1D1, SEMA4B, ENSG00000243300, TET1, RNU6-607P, ZNF273, ASPSCR1, HLA-DOB, AC092953.2, SNAPIN, ENSG00000280046, AC022613.2, FLNB, MYO18A, ATP6V0D1, TMPO, NBN, CSF3, EEIG2, MATK, MIR4479, TPD52, ALS2,
ECI2-DT, ICAM3, SLC9A3-OT1, IFT54, RALYL, ENSG00000279605, MAGEF1, ENSG00000253266, AC246785.3, NPAS3, PIF1, CINP, PDK4, POGZ, ZBTB20, ENSG00000270504, TBL1Y, PELI2, FEZF1-AS1, LOC105370969, LMBRD2, TRMT1, TP53, FOXN2, LOC100130748,
TK1, ENSG00000197943, TPD52L2, AK5, CLCN2, GTF2IP4, MTHFS, ZNF638, ALS2CL, GOLPH3L, GLI2, DKK1, EFNB1, MKRN2, ENSG00000184012, CEP57L1, ZKSCAN5, VPS13D, PXN-AS1, PPP5C, TM4SF5, LZTR1, RNF4, PRPF38A, ENSG00000197536,
HNRNPA0, SHC1, WDR46, ADIPOR1, ENSG00000258748, DGKZ, ENSG00000234692, AC092336.1, ZNF554, AC064836.3, CDH18, RACK1, RN7SKP276, STAG1-DT, ENSG00000226747, TRRAP, MIEF2, AC121338.2, TAB3, SARNP, ANXA6, ZNF503, POU2AF1, ARL9, AC100830.2,
ENSG00000232743, ENSG00000272980, RBM19, ZNF586, C19orf38, SLC16A5, WNT3, UQCC6, POLD1, RASL11B, TLCD4-RWDD3, DLC1, ENSG00000168852, HADHB, TXNL1, ENSG00000228303, NEURL2, SLC35A2, ERCC1, FDXACB1, ENSG00000243802, SYNPO, BMS1, PTCH2, WNT2B,
CDH1, PINX1, PGK1, NME7, ENSG00000282988, CASP5, ATP2A1, RPGRIP1, ZNF343, TTC1, HARBI1, ENSG00000244619, ENSG00000250613, IRF2, ACSL3, ALPI, GPR39, BAMBI, AL031848.2, ANKAR, SMASR, RTN4R, HEATR1, KRTAP2-4, MATN3,
ANAPC1, FAM86HP, EIF3M, DDX60L, ERV3-1, TPP1, ENSG00000226944, PBX1-AS1, LAMB3, NBEA, APOL1, REPS2, ANO10, BRPF3, PDE4B, AL136172.1, ENSG00000261884, NARS1, TNNI3, DFFA, ENSG00000255136, FAM193A, ZNF12, SAP30L-AS1, SRSF2,
ELOA-AS1, AL365295.1, AGBL2, LOC644169, PNPT1, SPAG17, AC008764.6, LINC01234, ANKRD37, MZT2B, SAP30-DT, ENSG00000237601, LINC01586, Z82244.2, ENSG00000257921, EXOSC7, ENSG00000229672, GAS1, ENSG00000230400, PGS1, KCTD9, MSANTD4, IFIT2, ALDOC, CHSY1,
MAEA, ADPRS, GBP7, ARFGEF1-DT, LINC02563, GTF3A, OSTM1, AC083900.1, ARHGAP8, IQSEC1, ENSG00000261215, AC010280.1, PRAF2, URB2, CYP4F12, ENSG00000248705, HAGHL, ENSG00000272172, NDUFAB1, AC025283.2, LINC00933, PHF1, PTMA, RMST, CBX1,
SEC14L1, AL591845.1, CHADL, TWNK, IL12B, H3C1, CTNNB1, SUN1, WDR54, SLIT3, ENSG00000280417, AC233992.3, AP003064.2, ZNF473-AS1, ODAM, PKD1P6, ENSG00000255234, CCDC69, LSM2, FAM171A1, DGCR6L, ENSG00000245552, SLC29A4, RNA5SP131, PTPN18,
FSCN3, PCMTD2, ENSG00000250770, OSTF1, ENSG00000274606, ATP8B1-AS1, NTRK2, CHMP2B, VPS41, PHF5A, AP000350.5, ERCC6, LINC00112, TM9SF2, SOBP, TGOLN2, SDR39U1, ENSG00000254854, LTBP2, ECT2, AC007655.1, CNKSR1, AL161729.2, PRDM9, AC108142.1,
MBNL1-AS1, HMBS, PRSS16, ENSG00000252410, SNX4, AC053503.5, LBX2-AS1, LCN10, SPTLC3, ENSG00000280015, SPEM2, GID4, ENSG00000279753, OSGEPL1, FOXJ3, CEP68, SLC16A1, OXR1, ENSG00000280571, C7orf25, AATF, SSC5D, ENSG00000262831, LLPH, FMNL1,
SEPHS1P6, BTBD6, SPTSSA, CES3, LIMS2, MIR6853, ZNF276, XPNPEP1, VPS13A, ENSG00000259288, ENSG00000170089, MACC1-OT1, BARX1-DT, LTBP3, MTHFSD, CIMAP1C, HOXC4, LAMTOR1, CLIC1, ZNF16, RNU6-83P, GEMIN7, MAPT, SREK1IP1, NBPF14,
ENSG00000105793, RETREG2, RABGAP1L, ENSG00000259843, CDK5RAP3, BX255925.1, GPC5, ZNF189, ENSG00000274396, MIRLET7I, NES, C6, MCRS1, MIR567, ENSG00000242703, RREB1, ENSG00000242735, GH1, AC019118.2, GTPBP1, CMBL, KRTAP1-1, ALDH4A1, ENSG00000206854, ZFYVE1,
PSMD10, ENSG00000213904, SRSF12, ENSG00000230731, MIR4425, PSMG3-AS1, AC018521.3, RIDA, PRR25, SMAGP, PPP3R1, ENSG00000270576, PEX3, RPL36A-HNRNPH2, DCAF6, ENSG00000254262, ZER1, MSI2, LINC03015, AHI1-DT, SNORA51, SNORA78, RPL23AP5, MAP3K9, LINC01843,
PPP1R15B, CDK20, TMEM198B, SAP18, TMEM223, PIAS2, FAM117B, ZNF821, CRYBG1, AHCYL2, ENSG00000277511, LDAF1, LOC124903567, OXLD1, IFI27, SRSF1, RNF43, MRO, RUNX2, CASP8, TSACC, ZKSCAN4, USP37, PPFIA4, TRADD,
ZBTB44, RRP1, AF129075.2, ENSG00000250762, STIMATE, MYO9A, NDUFV2-AS1, GMPR2, AC005523.1, AC012507.3, CYB5D1, ANKRD33BP1, DNAJC25-GNG10, AL162231.2, ENSG00000223799, CPA3, LOC124901619, ENSG00000231793, ADGRL1, RINT1, MIR4654, NRTN, TYRO3, TSNAX-DISC1, RUFY3,
CENPT, KIF1B, ENSG00000203761, RIGI, ENSG00000254140, LSM8, ELOF1, STUB1, PIGM, ANKRD13C, RBPJL, AC012640.3, ENSG00000273341, KIAA1143, PRELID2, NINL, DRAM1-AS1, ANKRD16, ATP5MC3, DRAP1, RPL21P122, GPRC5C, LINC01342, AC000403.1, LRRC75B,
TRAPPC12, NR1I2, COL19A1, KIAA0930, CTDSPL, GPR153, AL117378.2, SNRPA, CCBE1, ST18, LIMS1-AS1, ITGAV, RND2, SLC2A1-DT, TRMT44, TTC19, SLC22A23, LINC01484, TEX44, ENSG00000279699, AHI1, TRBV27, VPS35L, RIOX1, ENSG00000228430,
ESCO1, MPI, AL049840.4, MIR4669, RAB1B, PRDM10-DT, NUP50, IBA57-DT, ZNF606-AS1, NUDT19, GRTP1, PARD6G, MIDN, CDK5RAP2, CISD1, AC009090.1, ENSG00000246095, DOK3, LOC124903750, CCDC150, AC118755.2, RNU6-8, FGF9, STARD8, APOM,
POMGNT1, PLA2G4C, ENSG00000258657, MALT1, G6PC1, LRIG1, CTSF, LOC101927414, ENSG00000256646, MRPL36, TUBB6, RN7SKP34, COMMD3-BMI1, SLC66A1, PRKCB, SSU72, LOC101927896, INTS11, PARD3, LOC101927269, MRPS26, POLE2, UXS1, ACTR3B, NWD2,
GNG12, HIPK3, ENSG00000274760, TIA1, OGFOD1, ENSG00000282278, DNAJC28, ENSG00000267658, CCDC83, AFTPH, AL353746.1, SOS2, FTX, H2AC20, PDHB, HEXIM1, GALNT3, ENSG00000279040, TTBK2, TRMT112P2, CHCHD7, MSH2, DNAH7, C11orf65, RNF139,
CRCP, AC020656.1, LOC105369908, KIF13A, KIF18B, PBX4, C18orf32, ANKRD40, VARS2, SURF2, LRRC8C, H1-5, AC005779.2, SBK1, SYF2P2, TCAF1, C6orf141, LDHA, PDE1B, TFF3, INSIG1-DT, PHYHD1, AUH, SMOC1, VTRNA1-1,
MIER1, FMO9P, KPNA3, STX19, TMEM51-AS2, SNU13, MCOLN3, ELMOD3, HACD1, DHRS7B, HELLS, GPSM3, CLPSL2, LNCMB1, GGNBP2, EGFR-AS1, TRIT1, EEF2KMT, MTHFD2, SIN3B, CCM2, SLAIN1, SLIT2, LGALS3, BARHL2,
ENSG00000280042, STARD3, TPCN2, MSRB2, WDR43, ELK3, RBAKDN, MOSPD1, IDUA, ENSG00000239828, MIR7974, RMDN2, ITPRIP, MDFI, AC005901.1, R3HDM2, ENSG00000279491, RNU6-1333P, ENSG00000267699, BTBD7, RHEB, PPP2R3A, ENSG00000251680, ST8SIA1, LOC124903031,
CRBN, SCAMP1, HSPA9, WDR47, TOR1AIP1, ZNF425, ENSG00000267375, ACTR5, IGKV2D-30, RASIP1, ENSG00000279431, RAB5A, ANO4, ESRRG, AC015849.2, PRMT3, WDR59, TSLIG3C, MUC1, AL390860.1, AL353743.2, CYFIP2, PNLDC1, MRFAP1, SDHB,
NCSTN, STK3, MAP3K8, WDPCP, COL8A1, XPO1, SPMIP2, DCAF5, CDC5L, SPNS3, TPP2, BCL2L12, KANK2, IFITM5, PRELID3A, BRI3BP, GTF3C1, ATXN2L, ANKRD1, CHAC1, ENSG00000228350, PARP10, RALGAPB, LPAR3, SYN1,
TENT4A, AC009812.1, MCF2L, POT1, AC134312.4, AGTRAP, ZCCHC2, ZNF799, PRKCSH, FBXO10, ANGEL1, RNU6-754P, MRPL19, CAPG, RAPGEF2, AL359711.2, CPM, CSTF1, MCM6, TMEM68, CCDC88A, ENSG00000250344, CD46, SLC41A2, TIAM1,
AMACR, NIF3L1, BIRC5, NUP214, Z99943.1, OSGIN2, FAM117A, HSD17B8, MADCAM1, AL139286.2, RANBP3L, THEM4, ADRA2C, ENTPD4, ENSG00000258728, LINGO1, ZNF252P, TCF25, STRBP, SLU7, EPS8L1, FBXL13, LINC01634, FZD4-DT, C14orf119,
ENSG00000214347, DNAJB13, PCDHA8, AC093157.2, DNAAF8, ENSG00000267239, ADNP2, LINC00467, QRICH1, H2BC7, ENSG00000233396, COX19, AL357033.3, PRR11, AC022929.2, CCDC27, ENSG00000235042, SNX14, ARHGAP22, PLEKHA1, CPNE7, FBXO48, ELOVL1, NR2F2-AS1, MIR5587,
MPC1, ZNF202, CHD6, ARAF, AC080013.5, ATP6V1G1P2, ENSG00000227236, FRMPD2, ENSG00000267191, SEC61B, AP001160.3, FADS1, MACROD2, ENSG00000275103, ODF2, CBLN1, H2AC8, MGAT4A, PHKG2, ZNF764, ACP6, SLC6A9, ENSG00000263212, GLS, C5orf15,
PEG10, RELA, ZNF180, TADA2A, QPCTL, CD81-AS1, DGCR2, AC084036.1, PTTG1, AC005828.4, ING2-DT, ZNF816-ZNF321P, MIA, ENSG00000231920, CORO1A, ENSG00000063587, ASMER1, FICD, DDIT3, ENSG00000253852, CHMP4A, RAD21, FAM76B, NDUFB7, TEX2,
LLGL1, TRIM37, AC005920.1, ENSG00000234477, CYB5R5, TMEM128, ATG101, LMX1B-DT, ZACN, PRKN, ZNF10, IFI16, NPTX2, LINC02790, RBM45, ENSG00000228265, ENSG00000238842, CYP2R1, PKIB, NDFIP2, UNC80, TMED8, AC009522.1, UFL1, TOM1L2,
MALRD1, WBP11, NFE2L1-DT, ZNF22-AS1, SERF2, ENSG00000247735, BBS1, ENSG00000105889, SNHG28, CCDC186, ENSG00000132832, ENSG00000264630, HHIP, LOC102723878, TMEM150B, DCTN3, GANAB, CDC20-DT, ATP6V1A, ZBTB18, MUC20, MRM2, FAM204A, CLDN11, AL022157.1,
STK35, MYO1C, AC138956.2, EPN3, CARM1, ENSG00000272297, BEND7, GCN1, RN7SL774P, PLEKHA2, ENSG00000283000, APOO, ZNF366, UQCRB, RIMS4, RNF186, ENSG00000225639, RPS6, SDCCAG8, ENSG00000267986, ETFDH, SNRNP25, GPR87, IQSEC3P3, ENSG00000266013,
JOSD1, KDM5B, ONECUT2, ENSG00000250564, SOX5, MAP4K4, ZKSCAN2-DT, AC138028.6, CCDC144CP, MED31, ATG16L2, CCT8, ENSG00000278050, ENSG00000256879, ENSG00000274798, ENSG00000196295, AC015522.1, PDP2, TRPM7, WDTC1, HSPB3, C1QTNF12, BRCA2, ZNF433, PPP4R2,
FA2H, SRRM5, MTMR2, RNU6ATAC, OASL, RHBDL2, ENSG00000226074, GPAT4, ENSG00000272617, SPC24, KCTD18, IQCE, RNF11, ZMYM5, ZC3H7B, AL049651.2, MBD2, REXO1, CYP24A1, PODNL1, AC004918.4, GOLIM4, STMND1, TMC8, FN1,
AL359317.1, COCH-AS1, ZNF365, SNX3, CMARR, ENSG00000196951, CSRP2, VAMP7, OGG1, PTGER3, ENSG00000264031, KHDC4, ENSG00000281126, ARIH1, ATG10, LOC101928994, RNF182, ENSG00000230243, MRPS24, SNTG2, C2CD4C, CYB5R2, HMGA2, ENSG00000279460, RPUSD3,
COMMD8, ADAM9, ENSG00000228404, ENSG00000257287, ENSG00000236677, NR3C2, KPTN, ZNF605, AJ009632.2, NDUFA12, FADD, AC007403.1, FRMD1, CROCC2, CD82, RNU6-107P, CFAP36, EHD2, POLE3, PRELID1, MPZL3, ENSG00000258288, MRPS22, SMCO4, U47924.2,
PPIA, SLC45A3, PLA2G1B, ENSG00000251614, TMX2, HR, AC009560.1, CDHR3, AP001527.1, ENSG00000279641, ELAVL3, SLCO5A1-AS1, SCN9A, AC084125.1, FIP1L1, LOC105373974, PTPRE, AL353708.1, LINC02579, TTC4, Z94721.1, TNK1, ENSG00000225741, GPSM2, SERTAD3-AS1,
AC068580.1, IPO11, ENSG00000257800, BNIP5, PARPBP, SYAP1, EPB41L4A, CEMP1, MRM3, ZFAND5, SLC25A26, LINC00632, ERCC3, SERPINB8, FH, BAIAP2L1, HTR5A, CDK7, STAM-DT, EAPP, THEMIS2, AC026458.2, NUP54, RAB33B, FOXD1,
C2orf42, TSPAN32, PCDH1, FBXO28, CFAP95-DT, NAPEPLD, ENSG00000255864, ANKS6, ITGB8, SLC43A1, EPN2-AS1, MRGPRF, RNASEL, AL158163.1, NKPD1, ZNF506, SH3KBP1, TSPOAP1-AS1, ENSG00000272869, LOC105377862, RIBC1, PLEKHH1, DOK7, PREX2, ITGB2-AS1,
BUD31, LOC105376892, SNRNP35, ILDR1, RCC1L, LRRC37A7P, RRAGA, ASAP3, RNU6-800P, MARCHF5, CEP152, KANTR, CCPG1, ENSG00000260282, ATF6B, NHLRC3, ST6GAL2, COL5A3, ENSG00000232104, CCT4, ENSG00000271741, MIR4716, TOMM34, TERF1, LIMD1,
L3MBTL3, SAXO1, ESPL1, TMEM33, S100A8, RABGAP1, AHCYP7, AP003068.1, ENY2, ENSG00000260909, ENSG00000251445, ENSG00000214439, GNAO1-DT, MTRF1, LOC124905119, RBL1, CYB5R3, KIRREL3, AC131971.1, RNA5SP146, SEPTIN7P9, HPS5, LINC01409, CDK3, ENSG00000280362,
SLC7A9, HAGLR, AC068987.2, ENSG00000279069, P2RY2, AC008686.1, NT5C2, AC097724.1, AC087623.2, AL365356.4, BRD9, NCAPH, ETV3, ENSG00000235785, IQSEC3, ZNF248, UICLM, SESN2, AMOT, YPEL3-DT, GADD45G, GLE1, ENSG00000255368, GEMIN5, TARDBP,
LINC01356, ENSG00000229647, WASHC2C, CPEB1-AS1, SREBF2, ENSG00000256035, PCSK9, SKI, CCZ1P1, TTI2, PPIL3, TTF1, NCOR2, ENSG00000279129, ZNF571, LRTM2, AURKAIP1, SYTL2, ENSG00000236514, SNORA55, TTC9-DT, AC064807.3, IFI35, AC084018.1, KIAA0319L,
RAD51-AS1, KLHL5, MIR1-1HG, MIR3621, CFDP1, OSGIN1, PSPH, RUSC2, ENPP2, ATXN3, MEGF11, AL139412.1, TMEM182, TRIM6, SCARNA2, RC3H1-DT, PPP4R3B, RNFT2, AHCTF1, ZUP1, RBFOX2, ACADSB, AC098828.2, RBM7, CADM2,
MIR4645, SLC49A3, GNPAT, NSF, AC138932.5, LINC02615, SDCBP2, AC026785.3, LRP5, GAMT, MT-TY, NHLRC2, ANOS1, PNPLA7, FARS2-AS2, ENSG00000248092, ENSG00000227417, LDLRAP1, SEC63, ERGIC2, KIAA0040, RANBP10, AGA, PROSER2-AS1, PCAT18,
PDXP-DT, MBTD1, AC091564.6, MIR3181, SPOUT1, PRNT, COPS3, ENSG00000224366, TP53BP2, ENSG00000237799, ZNG1E, AGMO, AC011455.1, MNS1, ENSG00000231566, SPATA18, ENSG00000240338, UFD1-AS1, ENSG00000249519, ENSG00000232445, ALKBH4, ICMT-DT, AL133304.3, SPRYD4, CSMD2,
MTCO3P12, AC005392.3, ANK3, ENSG00000230434, ANO7, IGLV11-55, ZNF556, AC083843.3, ANKRD26, ANXA1, LOXL3, ME2, LYNX1, RNU7-1, ENSG00000271109, PRG2, TMEM168, CCT6A, NTRAS, ZNF222, CCDC93, ENSG00000223725, SRM, CRKL, AC073896.4,
STAG2, RPS10, S100A3, TSPOAP1, RSAD1, CHROMR, NBAS, LENG8, EVA1B, AC092117.1, NOAZFP, GATB, BIK, NME6, CUEDC2, AC073283.2, SLC2A11, KRT18P26, ZFAND6, AC016027.1, RNU6-420P, ODR4, BNIP1, COG5, FRMD3,
LUC7L, DDX59, NDUFA11, CHST3, ENSG00000249216, ENSG00000277524, CBR1, ENSG00000250400, AC003102.1, KDELR2, LRP5L, SNX31, PIGC, ENSG00000254779, ILRUN, SCUBE2, CHURC1-FNTB, NXPE3, LANCL1, ENSG00000227201, NDUFAF7, MIR760, OASL2P, RPA1, POLR2M,
HNRNPH1, GLYATL1, ANKRD33B, EBF2, AC080075.1, AL138895.1, AKIP1, ZDHHC13, SRARP, DRGX, A2M, ANO6, KCNS3, DNAI4, SERPINE2, CLCN7, TAF4B, MILIP, GAB2, KCNAB1, RALGAPA1, ITGA3, NAP1L4, TRAPPC4, ATRNL1,
AC080013.3, PCDHGA9, COPE, PLPP4, IPMK, AC100793.2, KCNK1, CCRL2, LIPG, RN7SKP168, SSU72-AS1, DYNC2LI1, CIMIP2C, ATXN10, PDCL3, AC022400.4, MRPL35, SDF2, AL596094.1, ENSG00000231881, ZC3H12C, LCOR, UBE2Q2, SND1-IT1, RGS16,
SYNE4, AL365356.3, CREBBP, ENSG00000267173, WRN, PLD4, GABARAP, DNAAF6, EFHD1, ENSG00000237301, LINC00615, SARAF, IRF7, RIOK3, LY6E, ZNF24, A1BG, DEXI, KXD1, ART5, DISP3, CD8B2, ATF6-DT, IFI27L1, PITX3,
ENSG00000230910, TSPAN33, MYCBP2-AS1, ENSG00000231113, NACC2, ENSG00000265342, DRC8, LPCAT3, AC243960.1, DHCR7, ARID4A, LYRM9, SLC25A24, UBE2G1, SNX30-DT, ENSG00000261717, AC091820.2, ST8SIA6, AL356310.1, IL17RD, DCTN6, HOOK3, ZNF629, VIPR1, ENSG00000260669,
AC103925.1, ZNF26, NEAT1, TSSC2, PPIAP68, HTATIP2, ENSG00000244239, CIT, COX8A, LSM12, AC015712.4, TBXAS1, RPL21P106, SYNGR4, RNA5SP60, TMEM129, ADAT1, FREM2, ENSG00000253618, DRC5, SIX2, SBF2-AS1, ADRA1B, ABAT, MMRN1,
CCDC40, KBTBD11-AS1, ZBTB8B, PHF13, LINC00385, MICAL1, LHFPL4, ENSG00000272692, C20orf96, ENSG00000258465, AMH, STK38L, ATP10B, CAMK2N1, HOTAIRM1, ZCWPW2, ENTR1, CCL19, RPL26L1-AS1, MICOS10, ACSL6, CYBA, PLPP2, ENSG00000256966, VAMP4,
SAFB, TRAF5, PTENP1, PARGP1, SPIN4, TBX18, PRDM4, ENSG00000232480, RNVU1-14, RASSF6, EMC6, TSPAN7, AP000892.1, RNA5SP497, SERINC3, OTUD4, SH2D3C, ANKRD36B, MIR4767, SLC25A44, RADX, RTBDN, DRAM1, CHCHD2P1, PADI1,
BCLAF1, ADIPOR2, AK7, EIF5A2, FAM217B, GREB1, MYRFL, NUCB1, MIR3680-1, ENSG00000224616, AL020997.2, B3GNT5, IL17RB, DDX5, AC083801.2, GSTM4, ENSG00000250522, WBP2, MIR4449, AC023983.2, MT-ND1, AC010761.6, VTRNA1-2, TMEM243, PROS1,
AC024575.1, FAR2, C8orf48, PARVB, AC027763.2, CBX4, RRAGC-DT, ENSG00000248668, RINL, GBE1, SLC26A5, MMP28, KANSL1, MCPH1-DT, MARCHF2, ZNF565, AQP4, LMX1A, MAP4K3, PLCB3, H2AZ2-DT, MED6, NOXO1, ENSG00000277040, UBAP2,
ZNF568, ALG1L1P, PSMD8, TMEM45A, RPL19, HCST, DNAJC13, TTC13, HMGN4, TOMM6, RHOB, MIA3, ARHGEF1, NT5C, LOC101927495, WDR87, ABHD5, MIEN1, AC105219.2, CD274, SESN1, MIR1258, HMGB1P5, RPL27A, QRFP,
JTB, ZNF850, NAA10, LINC00968, DDX24, CDC37, SNTA1, LTBP4, LINC01600, PTGES3L-AARSD1, TGIF2-RAB5IF, AC113398.2, ZNRF1, IFIH1, AL358613.2, SMIM45, KIAA1671, LRP6, RNU6-952P, ZDHHC6, ENSG00000266865, ZMYND10, SPPL2A, ZBED6, RNF5,
DNAJC21, ATP8B3, CYP17A1, ALDH1L1, ENSG00000235058, CD4, MRPL9, AC105935.1, TRPM3, ADK, LIN9, ENSG00000232065, ZNF766, CPLX3, C6orf120, RN7SL443P, MT-ND6, TMUB2, LFNG, PERP, QARS1, RNU6-696P, POLR1B, MACIR, NSUN7,
UBTD2, GLG1, SLC30A5, ENSG00000254973, SLC27A5, MRPL49, SQLE, XPNPEP2, HTATSF1, MPC1L, SLC5A1, GAD1, LOC645967, AL162412.1, SEMA7A, BIRC2, ENSG00000260285, NAA35, IFITM10, C9, LAD1, ZBTB43, MLH3, VTRNA1-3, CAGE1,
LRIG2-DT, YJU2, PKD2, LINC02386, TRIM44, MIR320A, CYP4F11, LOC105377858, AGPAT4, ZNF408, ETV5, SMCO1, ENSG00000236504, ENSG00000223396, LOC124900432, CCL3-AS1, CCDC90B, AC022167.1, TMEM259, OTUB2, SPTLC1, AC008750.5, SHPK, UBE2D1, CELF4,
IL5, GTF2A2, LIAS, AC106795.3, GDF7, IGLV1-36, USP19, LINC00869, TRGV5, RNF10, PEX16, TMEM170A, RFX5, ROCK2, SCLY, ENSG00000234890, PPP4C, C5orf22, NSFL1C, CBLN3, ENSG00000279330, TMEM169, WDR31, LOC105370473, GALNT6,
TTC38, OSBPL9, OLFML2A, ENSG00000234688, CCT6P1, PPP2R2B, BAG1, TBC1D10A, MIR4634, ARFGAP2, ZFAND1, EHMT1, UFD1, LINC01686, CXXC5, LINC01271, GINS3, RNU6-1224P, RCE1, ENSG00000225979, ENSG00000261471, RNF144B, FAM156A, CLDN14-AS1, ENSG00000249238,
POFUT2, CDC42BPG, MIR648, ENSG00000256196, TAFA4, MCMBP, ENSG00000171570, HCG20, ANLN, ZFP3, ZGRF1, RPL7AP39, ENSG00000267097, ENSG00000233695, SBNO2, RBM15, NOC3L, KRTAP19-1, APBB1IP, ZFAT, CCNYL1, ENSG00000272104, RCCD1, ENSG00000182257, LOC105372705,
DNAJC27-AS1, LEMD2, ENSG00000268975, CBL, AKAP6, LMO7-AS1, CDH3, SULT1B1, MAP1S, DMAP1, LEO1, ADAR, ENSG00000234721, RB1, FFAR4, USP15, TMEM123-DT, S100B, ENSG00000255507, RNU4-86P, SNHG1, SLC29A1, C1D, ENSG00000229388, GLO1,
TVP23B, CDK6, SYT9, FERMT1, ENSG00000228801, LNPK, AL162274.1, HEATR5A, PLEKHS1, NPAS1, PI4K2A, HEATR5B, AP001437.1, ENSG00000230882, CDO1, ENSG00000230021, PTTG1IP, ZNF488, EXOC3L1, TTC23L-AS1, SLCO2B1, AC027698.1, AL355297.3, WDR19, SPOCK2,
VASN, RHOH, DPY19L2, ITM2C, ENSG00000273398, CCNB3, LINC02226, BOLA1, COL9A2, IQGAP1, ENSG00000270830, ENSG00000255292, SLC4A7, FUBP1, AP002761.4, IGSF3, ENSG00000277715, CERCAM, AKR1B1, BLOC1S4, PPP1R12A, C14orf93, ENSG00000229989, MYLIP, MYBPHL,
MBNL2, AC025566.1, AGK, MNX1, AC010761.5, AC090115.1, PLEKHM2, STRA6, GFI1B, ENSG00000236352, WNT5A, AC104985.2, MTMR4, RBMS2, ENSG00000274430, SYCE1L, HIGD1A, APOLD1, AP2M1, STX17, ARMCX6, ENSG00000172014, BIN1, AC023194.3, TRAV5,
SMAD5, WDR70, STARD5, CEP72, AC127496.5, ENSG00000255585, AKAP3, CCNE2, ESD, RPRML, PTK7, BTBD1, ENSG00000283189, ARPIN-AP3S2, EVX1, AC106037.3, ADRA1A, PBDC1, AC023043.4, THAP10, SLC12A1, CYP20A1, AC013762.1, ARMCX5-GPRASP2, UBXN7,
RNVU1-4, ENSG00000235431, CSPG5, RANBP6, LOC122526780, C2CD2L, S100Z, ENSG00000238132, SGSH, PACS2, INKA2, DOCK10, AC007998.4, NAALADL2, ENSG00000272410, CREM, PPP1R14A, CRYBG3, ENSG00000235072, RN7SL217P, AC007950.2, TMEM266, ENSG00000268750, TOM1L1, HSP90AA1,
SCAT1, AC005746.1, LUCAT1, SLC16A13, ZNF341-AS1, FKBP14, PKNOX2-DT, TRIM75, LCP1, DIS3, FABP5, OR4N2, DARS1, ABHD16A, DPYD, HCFC1-AS1, AC008507.2, ENSG00000279093, HDAC6, AC026461.3, MTCO3P17, ENSG00000234384, ZNF83, SFXN4, HSPA13,
LMNB1, ENSG00000270753, AC106706.1, PNMT, PPIE, CAPN10, RAD17, TESK2, RESP18, MIR4529, SH2B2, LINC02535, ZNF281, MSANTD2, SEPTIN11, FOXQ1, PELO, LRRC38, C15orf62, USP27X-DT, ANKRD28, ISOC2, ENSG00000224886, AC125603.1, ENSG00000166848,
SIRT2, CFAP44, VPS9D1, AL353801.3, GPN3, KIF6, ENSG00000148362, TOB2, RAG1, LOC107985380, WIPF3, DENND2A, SCLT1, ADAP1, MMP25, EDIL3-DT, C9orf85, MRPL34, AC010997.2, TTC32, NPRL2, SLC38A7, ENSG00000254929, ZNF443, ODAD3,
KLF5, RPS12P25, ENSG00000264545, FAM221A, ENSG00000205625, LOC124900542, TAMM41, DCUN1D3, NPPB, AC112907.1, ARF4, ZNRF2, PLEKHB2, LINC00330, ENSG00000279363, FLG-AS1, EPAS1, TMEM18-DT, CNST, H3C5P, TXNL4A, IGLV9-49, TNFRSF1A, WT1, ZNF181,
RGS20, BRF2, H2BC12, MAP6, STARD7, HSD3B7, ENSG00000187172, ZBTB39, ATP6V1F, TTC7B-AS2, DCAF17, LINC02481, LAP3, KCNIP2, EAF2, AC025437.5, BUD13, SIKE1, PYCR1, LOC101927702, TEX261, RNF114, ENSG00000213755, ZNF430, RPL5,
RNU7-4P, EYA4, LMCD1, AP003181.1, ENSG00000223768, SLC6A16, RPL27, ZNF843, VASH2, CDCA2, IPPK, TAF5L, KRTAP10-6, JMJD7-PLA2G4B, TMEM208, AL360268.2, SERPINB1, FAM50B, FAT3, TNPO3, AC022154.1, AC145285.3, PPIC, ATXN2-AS, ARIH2,
ZNF32, MAPK8IP2, RAB3GAP1, MRPS10, TNKS2-DT, RPS26, NRP2, C1orf122, HOXB4, GIMAP1, DENND6A, UBE2I-AS1, SRPK3, ENSG00000267740, GTF3C6, LAMC1, BKGD, AC044839.2, MYL12A, GSDMB, COX6B2, AC009495.3, PDGFRA, DNAI1, TPMT,
ENSG00000280233, LINC02643, ICAM1, KCNV1, TMEM35B, RN7SKP130, LRRC34, BCL7C, ENSG00000259709, MINDY3, GGA3, TMEM86B, SSR4, CCDC71, GNB1-DT, LCMT2, PSTPIP1, ENSG00000237947, B3GAT3, ZFAND2A, HSD17B14, PTGR2, PLEKHA8P1, RAP2B, NECAB3,
RPS6P8, TNFSF13B, LOC124902439, DBF4, ELL, AC018653.3, URB1, ENSG00000269303, RHBDF1, PRSS48, RPS21-DT, GTF2H5, MGC16275, SNRPD3, PDZK1, CD83, THBS3-AS1, ABT1, OLAH, GAPLINC, SYCE3, ENSG00000267322, CFAP92, MIR3927, LOC105370645,
RPLP1, SIK3, CCDC68, ENSG00000232046, AL049874.3, ENSG00000279035, ZXDC, ST20, PPP4R1, RPS20P28, BICRAL, NBPF15, BHLHA9, APRT, HAPSTR1, CDKL1, CAMK2N2, CACNG6, NRIP3, MKS1, TLK1, AC091185.1, RBIS, LINC02506, PNN,
RARA, ENSG00000216621, AL355297.2, AL121944.1, TPH2, TSEN54, ENSG00000248517, ALDH1A1, RMDN1, C6orf52, DLK2, ENSG00000232096, TMEM51, ZMYND8, CDT1, CWF19L1, SUCLG2-DT, TUBB2B, AL161891.1, ZNF431, OTUB1, CNPY3, FAAP20, QKI, MIR4790,
AXIN1, TMEM147, BAZ1B, TANC1, ENSG00000272282, STX12, LCP2, C9orf43, PCDHAC1, PLAGL1, CRACDL, EPHA6, ARPIN, EIF2B3, ENSG00000258446, AP001062.2, FAM227A, THNSL1, LINC01625, KCNC4, KCTD10, MTM1, ENSG00000223478, ATOX1, RWDD2B

Factor: TFAP4 (transcription factor AP-4)
